JAK3 (Janus kinase 3)
Homo sapiens, KEA3, HIPPIE library

Content: binding partners from HIPPIE

Interacting proteins (130):
- CRY1 (cryptochrome circadian regulator 1)
- CCR8 (C-C motif chemokine receptor 8)
- APOA1 (apolipoprotein A1)
- UBR5 (ubiquitin protein ligase E3 component n-recognin 5)
- SPTLC1 (serine palmitoyltransferase long chain base subunit 1)
- STAT2 (signal transducer and activator of transcription 2)
- SHB (SH2 domain containing adaptor protein B)
- TCP1 (t-complex 1)
- RNPS1 (RNA binding protein with serine rich domain 1)
- UBE2M (ubiquitin conjugating enzyme E2 M)
- CD40 (CD40 molecule)
- IL6ST (interleukin 6 cytokine family signal transducer)
- IL3RA (interleukin 3 receptor subunit alpha)
- MAGED2 (MAGE family member D2)
- MAP2K1 (mitogen-activated protein kinase kinase 1)
- WDR46 (WD repeat domain 46)
- STAT3 (signal transducer and activator of transcription 3)
- PIK3CA (phosphatidylinositol-4,5-bisphosphate 3-kinase catalytic subunit alpha)
- CCR3 (C-C motif chemokine receptor 3)
- SOCS3 (suppressor of cytokine signaling 3)
- BAG2 (BAG cochaperone 2)
- CD3E (CD3 epsilon subunit of T-cell receptor complex)
- ARAF (A-Raf proto-oncogene, serine/threonine kinase)
- CCNL2 (cyclin L2)
- PTPN6 (protein tyrosine phosphatase non-receptor type 6)
- MAPK14 (mitogen-activated protein kinase 14)
- SOCS2 (suppressor of cytokine signaling 2)
- KIT (KIT proto-oncogene, receptor tyrosine kinase)
- SOCS1 (suppressor of cytokine signaling 1)
- OSMR (oncostatin M receptor)
- GNAS (GNAS complex locus)
- STAT6 (signal transducer and activator of transcription 6)
- CD81 (CD81 molecule)
- IL9R (interleukin 9 receptor)
- LEPR (leptin receptor)
- TAF1 (TATA-box binding protein associated factor 1)
- STAT5A (signal transducer and activator of transcription 5A)
- LCK (LCK proto-oncogene, Src family tyrosine kinase)
- KHDRBS1 (KH RNA binding domain containing, signal transduction associated 1)
- ERBB3 (erb-b2 receptor tyrosine kinase 3)
- IKBKG (inhibitor of nuclear factor kappa B kinase regulatory subunit gamma)
- JAK2 (Janus kinase 2)
- IL22RA1 (interleukin 22 receptor subunit alpha 1)
- TNPO3 (transportin 3)
- PIK3R3 (phosphoinositide-3-kinase regulatory subunit 3)
- LYSMD2 (LysM domain containing 2)
- SRRM2 (serine/arginine repetitive matrix 2)
- PIK3CD (phosphatidylinositol-4,5-bisphosphate 3-kinase catalytic subunit delta)
- CDK4 (cyclin dependent kinase 4)
- NFATC1 (nuclear factor of activated T cells 1)
- IL2RB (interleukin 2 receptor subunit beta)
- TYK2 (tyrosine kinase 2)
- PRLR (prolactin receptor)
- CSF2RB (colony stimulating factor 2 receptor subunit beta)
- PIK3R2 (phosphoinositide-3-kinase regulatory subunit 2)
- CBLB (Cbl proto-oncogene B)
- CCT2 (chaperonin containing TCP1 subunit 2)
- SH2B2 (SH2B adaptor protein 2)
- CSNK1E (casein kinase 1 epsilon)
- CD247 (CD247 molecule)
- CCT6A (chaperonin containing TCP1 subunit 6A)
- DECR1 (2,4-dienoyl-CoA reductase 1)
- INPP5D (inositol polyphosphate-5-phosphatase D)
- JAK3 (Janus kinase 3)
- CCT3 (chaperonin containing TCP1 subunit 3)
- RAB11A (RAB11A, member RAS oncogene family)
- IL10RB (interleukin 10 receptor subunit beta)
- IRS2 (insulin receptor substrate 2)
- NAP1L1 (nucleosome assembly protein 1 like 1)
- PRMT5 (protein arginine methyltransferase 5)
- CCT8 (chaperonin containing TCP1 subunit 8)
- IL7R (interleukin 7 receptor)
- IL2RG (interleukin 2 receptor subunit gamma)
- CDK1 (cyclin dependent kinase 1)
- MAPK9 (mitogen-activated protein kinase 9)
- IL12RB1 (interleukin 12 receptor subunit beta 1)
- LNX1 (ligand of numb-protein X 1)
- SOCS7 (suppressor of cytokine signaling 7)
- ALK (ALK receptor tyrosine kinase)
- IL21R (interleukin 21 receptor)
- CXCR4 (C-X-C motif chemokine receptor 4)
- AKT1 (AKT serine/threonine kinase 1)
- CENPC (centromere protein C)
- CNTFR (ciliary neurotrophic factor receptor)
- GTF2B (general transcription factor IIB)
- FES (FES proto-oncogene, tyrosine kinase)
- RAB11FIP2 (RAB11 family interacting protein 2)
- CXCR6 (C-X-C motif chemokine receptor 6)
- JAK1 (Janus kinase 1)
- IRS1 (insulin receptor substrate 1)
- STAM2 (signal transducing adaptor molecule 2)
- STAT5B (signal transducer and activator of transcription 5B)
- STUB1 (STIP1 homology and U-box containing protein 1)
- PTPN2 (protein tyrosine phosphatase non-receptor type 2)
- IL20RA (interleukin 20 receptor subunit alpha)
- MAPK3 (mitogen-activated protein kinase 3)
- CCR9 (C-C motif chemokine receptor 9)
- GEMIN6 (gem nuclear organelle associated protein 6)
- VIL1 (villin 1)
- MTF2 (metal response element binding transcription factor 2)
- PIK3CB (phosphatidylinositol-4,5-bisphosphate 3-kinase catalytic subunit beta)
- RAB11B (RAB11B, member RAS oncogene family)
- PKM (pyruvate kinase M1/2)
- UHRF2 (ubiquitin like with PHD and ring finger domains 2)
- SYK (spleen associated tyrosine kinase)
- MYO18A (myosin XVIIIA)
- CCR4 (C-C motif chemokine receptor 4)
- IL4R (interleukin 4 receptor)
- CCR1 (C-C motif chemokine receptor 1)
- IL13RA2 (interleukin 13 receptor subunit alpha 2)
- IL5RA (interleukin 5 receptor subunit alpha)
- NMI (N-myc and STAT interactor)
- CCR7 (C-C motif chemokine receptor 7)
- INPP5B (inositol polyphosphate-5-phosphatase B)
- DHX16 (DEAH-box helicase 16)
- STAM (signal transducing adaptor molecule)
- CX3CR1 (C-X3-C motif chemokine receptor 1)
- GHR (growth hormone receptor)
- MRPL23 (mitochondrial ribosomal protein L23)
- TUBB1 (tubulin beta 1 class VI)
- PIK3CG (phosphatidylinositol-4,5-bisphosphate 3-kinase catalytic subunit gamma)
- TUBA4A (tubulin alpha 4a)
- CAPN2 (calpain 2)
- LIFR (LIF receptor subunit alpha)
- PIK3R1 (phosphoinositide-3-kinase regulatory subunit 1)
- BLNK (B cell linker)
- GPATCH8 (G-patch domain containing 8)
- COX4I1 (cytochrome c oxidase subunit 4I1)
- CCT4 (chaperonin containing TCP1 subunit 4)
- PTK2B (protein tyrosine kinase 2 beta)
